Persistent atrial fibrillation
Homo sapiens, DisGeNET, curated associations

UMLS: C2585653
Class: Pathologic Function

Associated genes (156):
- ASAH1: score 0.30; CTD; 2 papers
- ZFHX3: score 0.30; CTD; 5 papers
- OPN1SW (opsin 1, short wave sensitive): score 0.30; CTD; 1 papers
- CALU: score 0.30; CTD; 1 papers
- CAMK2D: score 0.30; CTD; 2 papers
- CASQ2: score 0.30; CTD; 2 papers
- CAV1: score 0.30; CTD; 3 papers
- CAV2: score 0.30; CTD; 1 papers
- CDK6: score 0.30; CTD; 2 papers
- CDKN1A: score 0.30; CTD; 1 papers
- CFL2: score 0.30; CTD; 1 papers
- CGA: score 0.30; CTD; 1 papers
- NKX2-5: score 0.30; CTD; 3 papers
- CYP2C19: score 0.30; CTD; 1 papers
- DGKB (diacylglycerol kinase beta): score 0.30; CTD; 2 papers
- ACE: score 0.30; CTD; 1 papers
- DES: score 0.30; CTD; 1 papers
- EDN1: score 0.30; CTD; 1 papers
- EPHA3: score 0.30; CTD; 2 papers
- ERBB4: score 0.30; CTD; 2 papers
- ESR2: score 0.30; CTD; 1 papers
- FGF5: score 0.30; CTD; 1 papers
- GATA4 (GATA binding protein 4): score 0.30; CTD; 1 papers
- GJA5: score 0.30; CTD; 2 papers
- NR3C1: score 0.30; CTD; 1 papers
- GTF2I (general transcription factor IIi): score 0.30; CTD; 2 papers
- GYPC: score 0.30; CTD; 2 papers
- HSF2: score 0.30; CTD; 1 papers
- HSPG2: score 0.30; CTD; 1 papers
- HTR4: score 0.30; CTD; 1 papers
- IGF1R: score 0.30; CTD; 2 papers
- KCNA5: score 0.30; CTD; 1 papers
- KCND3: score 0.30; CTD; 3 papers
- KCNH2: score 0.30; CTD; 2 papers
- KCNJ5: score 0.30; CTD; 2 papers
- KCNN2: score 0.30; CTD; 2 papers
- KCNN3: score 0.30; CTD; 2 papers
- KIF3C: score 0.30; CTD; 2 papers
- SMAD7: score 0.30; CTD; 2 papers
- MAPT: score 0.30; CTD; 1 papers
- MYH6: score 0.30; CTD; 1 papers
- MYH7: score 0.30; CTD; 2 papers
- MYO1C: score 0.30; CTD; 1 papers
- NACA (nascent polypeptide associated complex subunit alpha): score 0.30; CTD; 2 papers
- NOS3: score 0.30; CTD; 1 papers
- NPPB: score 0.30; CTD; 1 papers
- PAK2 (p21 (RAC1) activated kinase 2): score 0.30; CTD; 1 papers
- PITX2: score 0.30; CTD; 1 papers
- PKP2: score 0.30; CTD; 2 papers
- PLN (phospholamban): score 0.30; CTD; 1 papers
- PRRX1: score 0.30; CTD; 1 papers
- PPP2R3A: score 0.30; CTD; 2 papers
- PSMB7: score 0.30; CTD; 1 papers
- PTK2: score 0.30; CTD; 2 papers
- RPL3L (ribosomal protein L3 like): score 0.30; CTD; 1 papers
- RPS2: score 0.30; CTD; 1 papers
- ATXN1: score 0.30; CTD; 2 papers
- SCN5A: score 0.30; CTD; 2 papers
- SCN10A: score 0.30; CTD; 3 papers
- SELE: score 0.30; CTD; 1 papers
- SGCA: score 0.30; CTD; 1 papers
- SLIT3: score 0.30; CTD; 2 papers
- SORL1: score 0.30; CTD; 1 papers
- SOX5: score 0.30; CTD; 1 papers
- SOX15: score 0.30; CTD; 1 papers
- TBX5: score 0.30; CTD; 2 papers
- THRB: score 0.30; CTD; 2 papers
- TTN: score 0.30; CTD; 2 papers
- VWF: score 0.30; CTD; 1 papers
- WIPF1: score 0.30; CTD; 1 papers
- WNT3: score 0.30; CTD; 1 papers
- WNT8A: score 0.30; CTD; 1 papers
- XPO1: score 0.30; CTD; 1 papers
- LHX3: score 0.30; CTD; 2 papers
- SSPN: score 0.30; CTD; 2 papers
- DPF3: score 0.30; CTD; 2 papers
- CUL4A: score 0.30; CTD; 2 papers
- PPFIA4: score 0.30; CTD; 3 papers
- TNFSF12: score 0.30; CTD; 1 papers
- HERC1 (HECT and RLD domain containing E3 ubiquitin protein ligase family member 1): score 0.30; CTD; 1 papers
- HIP1R: score 0.30; CTD; 2 papers
- NEURL1: score 0.30; CTD; 2 papers
- CYTH1: score 0.30; CTD; 1 papers
- HAND2: score 0.30; CTD; 3 papers
- AKAP6: score 0.30; CTD; 2 papers
- MYOT: score 0.30; CTD; 1 papers
- GOSR2 (golgi SNAP receptor complex member 2): score 0.30; CTD; 1 papers
- CREB5: score 0.30; CTD; 2 papers
- SH3PXD2A: score 0.30; CTD; 1 papers
- USP34: score 0.30; CTD; 1 papers
- ARNT2: score 0.30; CTD; 1 papers
- WDR1: score 0.30; CTD; 1 papers
- USP3: score 0.30; CTD; 1 papers
- KCNE2: score 0.30; CTD; 1 papers
- HCN4: score 0.30; CTD; 2 papers
- UST: score 0.30; CTD; 2 papers
- UBE4B: score 0.30; CTD; 1 papers
- COG5: score 0.30; CTD; 1 papers
- NEBL (nebulette): score 0.30; CTD; 1 papers
- SNRNP27: score 0.30; CTD; 1 papers
- PHLDA1: score 0.30; CTD; 1 papers
- SCMH1: score 0.30; CTD; 2 papers
- XPO7: score 0.30; CTD; 2 papers
- CAND2: score 0.30; CTD; 2 papers
- FRMD4B: score 0.30; CTD; 2 papers
- CEP68 (centrosomal protein 68): score 0.30; CTD; 2 papers
- SYNE2: score 0.30; CTD; 2 papers
- SUN1 (Sad1 and UNC84 domain containing 1): score 0.30; CTD; 1 papers
- SIRT1: score 0.30; CTD; 1 papers
- SPATS2L (spermatogenesis associated serine rich 2 like): score 0.30; CTD; 2 papers
- LRIG1: score 0.30; CTD; 1 papers
- SLC27A6: score 0.30; CTD; 1 papers
- MEX3C: score 0.30; CTD; 2 papers
- TUBA8: score 0.30; CTD; 2 papers
- CASZ1: score 0.30; CTD; 2 papers
- MBD5: score 0.30; CTD; 1 papers
- GOPC: score 0.30; CTD; 1 papers
- FBRSL1: score 0.30; CTD; 2 papers
- ZNF462: score 0.30; CTD; 1 papers
- MYOZ1: score 0.30; CTD; 1 papers
- GNB4: score 0.30; CTD; 2 papers
- IRF2BPL: score 0.30; CTD; 1 papers
- NUCKS1: score 0.30; CTD; 1 papers
- REEP1 (receptor accessory protein 1): score 0.30; CTD; 1 papers
- ARMH3 (armadillo like helical domain containing 3): score 0.30; CTD; 1 papers
- ARHGAP10: score 0.30; CTD; 2 papers
- SYNPO2L: score 0.30; CTD; 2 papers
- LRMDA: score 0.30; CTD; 2 papers
- MYPN: score 0.30; CTD; 1 papers
- MYO18B: score 0.30; CTD; 2 papers
- AGBL4 (AGBL carboxypeptidase 4): score 0.30; CTD; 2 papers
- AOPEP: score 0.30; CTD; 3 papers
- NAV2: score 0.30; CTD; 2 papers
- PHLDB2: score 0.30; CTD; 1 papers
- MYOCD (myocardin): score 0.30; CTD; 2 papers
- FBXO32: score 0.30; CTD; 2 papers
- ZPBP2: score 0.30; CTD; 1 papers
- MIR1-1HG: score 0.30; CTD; 1 papers
- LINC00477: score 0.30; CTD; 1 papers
- BEST3 (bestrophin 3): score 0.30; CTD; 1 papers
- GCOM1: score 0.30; CTD; 1 papers
- SLC9B1: score 0.30; CTD; 2 papers
- XXYLT1: score 0.30; CTD; 2 papers
- DNAH10: score 0.30; CTD; 1 papers
- REEP3: score 0.30; CTD; 1 papers
- KDM1B: score 0.30; CTD; 1 papers
- SLC35F1: score 0.30; CTD; 1 papers
- RBM20: score 0.30; CTD; 2 papers
- C1orf185: score 0.30; CTD; 1 papers
- LINC01142 (long independently transcribed non-coding RNA 1142): score 0.30; CTD; 1 papers
- LRRC10: score 0.30; CTD; 1 papers
- TEX41: score 0.30; CTD; 2 papers
- MIR30B: score 0.30; CTD; 1 papers
- LINC01426 (long independently transcribed non-coding RNA 1426): score 0.30; CTD; 1 papers
- TTN-AS1: score 0.30; CTD; 1 papers
- MIR6500: score 0.30; CTD; 1 papers
